Schöpf-Schulz-Passarge syndrome
Homo sapiens, GenCC gene-disease validity submissions

Identifier: MONDO:0009145

Genes (1):
- WNT10A (Wnt family member 10A): supportive (autosomal dominant, Orphanet) PMID:19559398
